Organism: Homo sapiens
Source: Human Phenotype Ontology gene annotations

Genes with this phenotype in their diseases (10):
- EYA1 (EYA transcriptional coactivator and phosphatase 1): branchiootorenal syndrome 1 (OMIM:113650, 5/15); BOR syndrome (ORPHA:107, frequent)
- KCNJ10 (potassium inwardly rectifying channel subfamily J member 10): autosomal recessive nonsyndromic hearing loss 4 (OMIM:600791, 3/3); Pendred syndrome (ORPHA:705, very frequent)
- ATP6V1B1 (ATPase H+ transporting V1 subunit B1): renal tubular acidosis, distal, 2, with progressive sensorineural hearing loss (OMIM:267300, 2/2)
- MAP3K7 (mitogen-activated protein kinase kinase kinase 7): cardiospondylocarpofacial syndrome (OMIM:157800, 1/5)
- PI4KB (phosphatidylinositol 4-kinase beta): hearing loss, autosomal dominant 87 (OMIM:620281, 3/3)
- FOXI1 (forkhead box I1): autosomal recessive nonsyndromic hearing loss 4 (OMIM:600791, 3/3); Pendred syndrome (ORPHA:705, very frequent)
- HRAS (HRas proto-oncogene, GTPase): Woolly hair nevus (ORPHA:79414, occasional)
- SLC26A4 (solute carrier family 26 member 4): autosomal recessive nonsyndromic hearing loss 4 (OMIM:600791, 3/3); Pendred syndrome (ORPHA:705, very frequent)
- SIX1 (SIX homeobox 1): branchiootorenal syndrome 1 (OMIM:113650, 5/15); BOR syndrome (ORPHA:107, frequent)
- SIX5 (SIX homeobox 5): BOR syndrome (ORPHA:107, frequent)

Phenotype: Enlarged vestibular aqueduct
Increased size of the vestibular aqueduct.
Identifier: HP:0011387
Synonyms: Dilated vestibular aqueduct; Widened vestibular aqueduct
Parent terms: is a Abnormal morphology of the vestibule of the inner ear
